Relations of Homo sapiens EDN1 in curated interaction databases, through Pathway Commons

EDN1 interacts with ADM (HPRD) [PMID 11410113]; BAG6 (IntAct/BioGRID/HPRD) [PMID 16169070]; CMA1 (HPRD) [PMID 9257865]; COPS6 (IntAct/BioGRID/HPRD) [PMID 16169070]; ECE1 (HPRD) [PMID 10438732]; EDNRA (IntAct/BioGRID/HPRD) [PMID 7509919, 10770212, 23597562]; EDNRB (IntAct/HPRD) [PMID 12972292, 23597562]; H2BC21 (IntAct) [PMID 30021884]; H2BC9 (IntAct) [PMID 30021884]; KEL (HPRD) [PMID 10438732]; MME (HPRD) [PMID 2201681]; UBQLN4 (IntAct/BioGRID/HPRD) [PMID 16713569].
EDN1 is in a complex with EDNRA (CORUM) [PMID 7509919].